ERG (ETS transcription factor ERG)
Homo sapiens, ChEA3 tissue library, innate immunity

Content: genes co-expressed with the factor in samples of this tissue

Co-expressed genes (299):
ITGA6, KCNH4, CFAP58, CCL1, SYP, OTUD7B, CLCA3P, LRTM2, FRY, PROKR2, DPP3P2, LRRC28, RP11-26C10.1, CTD-2535P7.1, CLCA4, STAC2, SSC5D, APOA1, MTND6P4, YBX1P8, GJB6, ATP8A2P2, DUSP7, ALOX5AP, CTSW,
SPDYE16, COL11A2, ZNF804A, FCRLB, RP13-36G14.3, C22orf42, DUXAP9, AC139712.2, MPL, PRAME, TBKBP1, SHC4, STK38L, HHLA2, OR10A5, RFLNB, RTL3, CRABP2, GABRA4, KRT78, IGSF10, NPPC, SPDYE6, SERTAD2, SLC30A3,
SLC25A39P1, RBM43P1, HNRNPH1P1, ANKRD36B, MLXIPL, HNRNPA1P17, RP11-28O3.1, MYH14, SLC17A7, C2orf92, NDUFA5P10, APOC4-APOC2, MTATP6P1, CASS4, OR2D3, RP11-102D18.1, RP11-925D8.3, RP11-486B10.4, RP11-419C19.1, HOXA1, MYOZ2, RP11-391J13.1, TTLL3, CAPN11, MTND5P32,
BMP1, XKRX, LA16C-349E11.1, RP11-32A1.2, RP11-420J11.1, AREG, DOCK5, SELENON, LRTM3, MTCYBP23, TRBVB, POC1B, USP53, OCSTAMP, HMGN1P34, OR7E94P, FGF7P1, ACP3, KCTD13, MTND6P9, TAFA3, ZFHX2, GRPEL2P1, POLR2J3, CDKN2A,
KCNK18, UBE2V1, PTP4A3, S100A1, CLLU1-AS1, CPNE6, CMTM1, LONRF2, RP11-401G5.1, ARAP3, SNRPEP8, FAM166AP5, RP11-597A11.4, TNFSF14, RP11-355B11.1, AP000295.9, RP11-379J13.1, MT-CYB, OR10J5, IGFN1, HPD, PLEKHF1, VIT, RBPMS2, TIE1,
MTCO1P5, PNPLA7, SPATA31C2, NBEAP3, FCF1P7, RP1-317E23.6, RP13-644M16.4, MT-ATP6, GNRHR2P1, ST6GALNAC4P1, MT-ND4, ROR2, PPP1R11P2, MTCO1P11, MT-ND3, DLGAP4, VAX1, HIVEP3, EPHA10, ZNF519P1, LARP4P, RP11-1070B7.1, TMPRSS11CP, GLDN, DNAJC5G,
TRIB1, RP11-807E13.2, PCDH1, OR4K8P, TRIM54, MT-ND6, GFOD1, RNPC3, RP11-144O23.22, ANKRD66, TMEM43, LHX2, ATP9B, CCL5, CTC-471F3.5, CICP22, IL33R, PTH2R, ZFC3H1, RP11-231N9.1, PIK3C3, ABCB9, RDH10, SLC12A6, RAC2,
NUDT4, KRT76, ATP2B3, FAM47A, GSTA7P, FBXO32, OR1M1, ATP5MK, FMNL3, GU182353.1, MRPS6, ACSL4, TCF7L2, RP11-146E13.5, RP1-144F13.4, TAS2R42, RP11-561N12.6, RASGRF1, MORF4L1P7, RPLP0P2, ERCC1, IGHVIII-5-2, LYZL6, PLS1, AKR1B15,
MT-ND1, RP11-100E13.3, RP11-560B16.5, PRSS3P1, CDK15, RP11-255B23.1, DLX3, OR14J1, OR4A21P, ADAM17, RP11-223J6.1, KRT3, HMGB1P25, TIPE3, RP5-979D14.1, INTS6, TRIM66, TRERF1, BTBD10P2, SRCAP, HEATR9, MTND2P28, CALCOCO1, OR2AS1P, OGG1,
CD226, ELSPBP1, RP1-241P17.7, WT1, RP11-137L10.5, MAPK6P3, HOXA2, ST6GALNAC6, RP11-299H22.3, RP11-104C4.2, ADCY4, PRAMEF25, DNAJB8, DOT1L, SP1, DUXAP8, ELMO2, NFAT5, GOSR1, JARID2, RP11-321E2.6, MOGAT2, RPL37, SLC22A12, GREM2,
CICP26, MTND3P12, ZCCHC13, OR7H1P, TAF10, FRG2HP, SLC7A15P, MZF1, OR2AG1, NDUFA1, TIMP1, RP11-548K12.12, PER2, SLC5A4P1, RP5-1125M8.3, OR5BL1P, RP11-80F22.16, AL365181.1, PTPN7, TEX9, AQP7P1, MORC4, GLUD1P9, BNIP3P36, TMEM39A,
GRAMD4P1, BX682235.1, RP11-655G22.2, RP11-227H4.1, OR2P1P, RP11-616M22.9, RP11-622J9.1, RP11-478L17.1, AC083855.5, MPV17L, POLR2K, PHLDA1, OR2M1P, LCE1D, DYNLRB1, RAP1GAP, KLHL2P1, RP11-112L18.1, RP11-25C15.1, RP11-368M16.10, RP3-378P9.2, RP11-1037D22.1, RP1-180M12.1, FAM169BP
